Luteinizing granulosa cell, Ovarian follicle
Homo sapiens, CellMarker 2.0

Papers: The multipotency of luteinizing granulosa cells collected from mature ovarian follicles. Stem cells (Dayton, Ohio) 2009 (PMID 19224509)
Tissue: Ovarian follicle
Condition: normal

Marker genes (1):
- Follicle-stimulating hormone receptor: experiment (PMID 19224509)
